Transcription factor: PRDM12 (PR/SET domain 12)
Species: Homo sapiens
Database: ChEA3 tissue library, all tissues
Content: genes co-expressed with the factor in samples of this tissue

Co-expressed genes (300):
RP11-304C12.4 RPS6P7 CNTN2 BARHL1 MYOD1 RNF139 KCNE2 GGT2P RP11-393I2.2 AC024937.4 AFTPH RP13-1056D16.2 TIPE3 BRPF1 TMPRSS11GP CFAP20DC FGF19 TMPRSS11CP RP11-305B6.1 GPM6A GNRH1 DCAF13P1 RFX8 DCAF13P3 COX7BP1
ATP5MKP1 MOV10L1 FANCG PTK6 HCN3 LYPD6B RP1-27O5.3 TSSC4 KDM5B NT5C3B RPL39P34 APC2 RP11-536C10.3 DISP3 CDK4 PITX3 ZNF135 MYT1 ARMH4 NHLH2 CBX2 NUCKS1P1 RP11-672L10.5 GUCY2F NTN5
GTF3C2 CTD-2542C24.3 ZBTB17 AMD1P4 BCRP3 TRIM27 CASP10 ZNRF1 RGMB ALKAL1 VN1R1 TCAF1 GGTLC3 MAP1B MTERF4 HCRT KIAA1958 MMP21 FAM89B ZNF18 GBX2 FIMP1 SHC2 ZWILCH CTNNA2
LINC00265-2P ZAR1 RPSA2 AC118758.1 TPSG1 GNAZ ZNF672 MTR RPS7P3 MYEF2 RPRML GGT7 NOL4L RP11-700P18.2 UPF3B GNG3 ASIC1 TMEM200B CTBP2P4 CROCCP3 AF277315.13 HS3ST2 ACVR2B SOBP NEFM
TMSB10P2 RP11-73E6.2 BCRP2 ADGRA3 MAP6 RP11-382D8.3 AC005255.3 RIMS3 MYOG RPL39P38 TTC3P1 CACNA1H PABPC1L2B CDKN1C HINFP RLIMP2 AC018755.16 NNAT NUP160 CTD-2510F5.6 UNCX RXRG SRGAP3 PLA2G2C RP4-603I14.3
FNDC5 RP11-112J1.1 ELOCP2 MROH7 STAC3 SRRM4 AAR2 RP11-506H20.2 AC003989.4 OGA AC016700.6 FAM110B CAMK2N1 GNG4 ST7 DEFB109D CDH15 PCDHA13 PHF5A ZDHHC1 WASF1 CENPV RASSF8 MRPS18AP1 MYL6P1
RP11-798G7.4 ADAMTS7P4 RHOT1P1 GRM2 ADCK5 ARHGEF39 CCDC88A MEIS3 SHD PNPLA8 ZNF582 ZNF618 MRPL10 RP11-259G18.3 SLC71A3P TPBGL ANKRD36BP2 SH3GL1 SLC7A6OS MTCO2P2 RP11-315D16.2 DMAC2L GNAS HMGB1P26 CRABP1
LL0XNC01-116E7.5 TCP10L RP11-160C18.2 NDUFB11 UCHL1 RP11-995C19.2 RP11-206L10.8 RP11-266L9.4 IGSF21 SLC36A4 CTD-2503O16.1 NEFMP1 CREB5 LIN7A RESP18 PSMD10 RBM6 TFDP2 KCNE1 RHBDL3 TAGLN3 RPL36AP39 AL365202.1 RPS15AP6 FN3K
DCC PXMP2 HDIP1 KCNH8 SMARCA4 LKAAEAR1 GPC2 RBM48 RP11-188C12.2 CD276 RUFY2 CELF3 RTL8A DRAXIN C1orf226 PCBP4 HTR7P1 HEMK1 SSBP3 CTD-2651B20.2 RPL31P58 PHF21B GLI1 ONECUT3 FSHR
HSPE1P2 ZFP91 PHF24 AVP SERTAD4 RPL7AP3 OR2B11 SH2D4B RP11-283C24.2 DPF1 MDGA2 RP11-119F7.3 TRH CNIH2 PNMA8A RP11-761B3.1 GGNBP2 CRH NDUFS1 SS18L2 ACKR1 MEST NDUFS4 HMGB1P5 H3-3A
CAMKV RPS15AP18 VSTM2B ZC3H13 IGF2BP2 CCDC181 NDUFB10 NICOL1 CYP26C1 CTB-167G5.6 ZBED1 GDF11 RP11-147I11.1 RP11-216N14.5 MAGED4B JPT1 GABRB3 GPRIN1 RP1-296G17.3 NANOGP5 ZNF778 CTD-2349B8.1 FAM221A SPHAR TPH1
ZNF26 CEP63 LRCH2 SYNJ2 OGFOD3 RIMKLBP1 THAP8 CLN3 MAGI1 SSTR2 GTF2IP1 RAB28 RP11-255I10.1 CIAO3 CPNE9 ARMCX4 SLC32A1 TRIM46 UNC5A SCRT1 INA EMID1 FAM177A1 BMS1P17 ZNF260
